Distal Convoluted Tubule Cell Type 2 (id:168)
Homo sapiens, Enrichr library HuBMAP ASCT plus B augmented w RNAseq Coexpression

Set type: marker genes of a cell type
Resource: https://hubmapconsortium.github.io/ccf-asct-reporter/

Genes (101):
A2ML1, ABHD12B, ABO, ACOT11, ADCY2, AJAP1, ANK3, AP3B2, APOL4, ARHGAP26, ATP10B, ATXN3, B4GALNT2, BAZ2B, BSND, CA10, CA4, CACNA1D, CACNA1E, CALB1, CAPN13, CCDC125, CCDC30, CCSER1, CDKL5,
CLDN10, CLMN, CPNE6, EPB41L4A, ERVW-1, ESRRG, FAM135B, FAM157A, FGD4, FGF13, FRK, GABRP, GRHL2, GSTO2, HHLA1, HSD11B2, INTU, KCNB1, KCNH7, KCNK10, KLF8, LOXHD1, LRRC4, LRRK1, MAP7,
MCF2L2, MOB3B, MROH7, NRXN1, NWD1, PADI2, PDZD2, PLXDC2, PPP1R12B, PPP2R2B, PROM2, PRSS8, PTPRT, RAB11FIP4, RABGAP1L, RALGPS1, RBM47, REPS2, SACK1F, SCIN, SCNN1G, SEC14L5, SGSM1, SHISA6, SHISA9,
SLC12A1, SLC12A3, SLC15A2, SLC22A2, SLC22A6, SLC22A8, SLC8A1, SNX27, SPECC1, SRGAP3, SRRM4, STEAP4, STON2, SYT2, TFCP2L1, TMPRSS4, TPTEP1, TRPM6, TRPV5, TRPV6, UMOD, UNC80, WSCD2, XKR4, ZNF493,
ZNF814
